Organism: Mus musculus
Source: Gene Ontology annotations
Aspect: cellular component
Evidence codes: IDA direct assay; ISO sequence orthology

Genes annotated directly (3):
- Iqsec3 (IQ motif and Sec7 domain 3): is active in, IDA (part of glycinergic synapse; part of spinal cord) PMID:21198641; IDA (part of GABA-ergic synapse; part of cerebellum) PMID:21198641; IDA (part of GABA-ergic synapse; part of hippocampal formation) PMID:21198641; IDA (part of cerebellum) PMID:21198641; 1 more
- Septin11 (septin 11): is active in, ISO
- Igsf9b (immunoglobulin superfamily, member 9B): is active in, ISO

Further genes annotated to more specific terms (1):
- Mkln1 (muskelin 1, intracellular mediator containing kelch motifs)

GO term: postsynaptic specialization of symmetric synapse
A network of proteins within and adjacent to the postsynaptic membrane of a symmetric synapse, consisting of anchoring and scaffolding molecules, signaling enzymes and cytoskeletal components that spatially and functionally organize the neurotransmitter receptors at the synapse. This structure is not as thick or electron dense as the postsynaptic densities found in asymmetric synapses.
Identifier: GO:0099629
Synonyms: postsynaptic density of inhibitory synapse
Parent terms: is a postsynaptic specialization; part of symmetric synapse
Child terms with annotated genes: postsynaptic specialization membrane of symmetric synapse (1)
